Organism: Homo sapiens
Source: miEAA, GO Annotations indirect mature

microRNAs (8):
hsa-miR-1-3p, hsa-miR-124-3p, hsa-miR-17-5p, hsa-miR-183-5p, hsa-miR-19b-3p, hsa-miR-331-3p, hsa-miR-615-3p, hsa-miR-92a-3p

microRNA set: histone succinyltransferase activity (GO:0106078)
